# TORC2 complex disassembly

Organism: Macaca mulatta
Source: Gene Ontology annotations
Aspect: biological process
Evidence codes: IEA electronic annotation

The disaggregation of a TORC2 complex into its constituent components.

Genes annotated directly (1):
- TRAF2 (TNF receptor associated factor 2): involved in, IEA

Identifier: GO:1905670
Synonyms: rapamycin and nutrient-insensitive TOR complex disassembly; TOR complex 2 disassembly; TORC 2 complex disassembly; TORC2 disassembly
Parent terms: is a protein-containing complex disassembly
